# positive regulation of smooth muscle hypertrophy (GO:1905149)

Organism: Mus musculus
Source: miEAA, GO Annotations mature

microRNAs (1):
mmu-miR-17-5p
